meiotic joint molecule formation (GO:0000709)
Homo sapiens, miEAA, GO Annotations indirect mature

microRNAs (4):
- hsa-miR-192-5p
- hsa-miR-215-5p
- hsa-miR-484
- hsa-miR-193b-3p
